Gene set: Anterolateral visual area
Species: Mus musculus
Database: Enrichr library Allen Brain Atlas
Set type: genes expressed above or below the brain average in a brain structure
Resource: http://www.brain-map.org/

Up-regulated or higher (301):
Lhfpl1, Irx6, Tnnt3, Lrwd1, Zfp593, Dusp3, ZNF205, Polr3h, Tmem11, Raver1, Adam19, Dtwd1, Cchcr1, Gtse1, Ano7, Cdc26, Ints3, Strc, Cav2, MORC2, Grm3, Spire1, Fancg, Atp1b4, Glis1,
Ubl5, Trpc4ap, Zfp428, Hint2, Cntn3, Ash1l, Tfdp1, Sorcs1, Boll, Vrtn, Brd7, Mcm7, Cdc34, Agmat, Hic1, Gprasp3, Cdt1, Llgl2, Stub1, Siglecg, Adrm1, Bsx, Uhrf2, Rom1, Arl8b,
Tead2, Fam76a, Klf5, Dbt, Cpa5, Ccdc86, Snx24, Zfp560, Zc3h14, Smg7, ZNF280B, Polr1h, Arfgap3, Nudcd3, Abca3, Hmgcr, Txndc15, Mmgt1, Scn4a, Esrp1, Hif1an, Ntm, H2az2, Dnajc21, Larp1,
Tnpo3, Rnf214, Fbrs, Taf9, Rrm2, Hrh2, Gpam, Ptrh2, Thnsl2, Dennd5b, Slc30a4, Creb3l4, Slc35b3, Usp10, Nr3c1, Ints9, Sh3bp1, Rcan1, Tent2, Myl4, Lrriq4, Pcdha10, Afap1l1, Ferd3l, Kcnh5,
Pim3, Opn4, Zfp598, Satb1, Tut7, Spats2l, Uchl5, Lpcat3, Ptx3, Tgfb3, Plaur, Pabpn1l, Exosc2, Samd7, Ubiad1, Mrgprx2, Gstm2, L3mbtl3, Dnase2b, Efna1, Arnt, Rpusd1, Nectin3, Ankzf1, Ccl17,
KIAA1715, Ccn1, Gal3st1, Gmeb1, Mocos, Mapk9, Unc13a, Wdr33, Ssu72, A2ml1, Bloc1s1, Tmem86a, Cenph, Tmem240, Mael, Tra2a, Dym, Alg6, Gosr1, Dusp6, Stag2, Eif2ak3, Patz1, Spag6, Eed,
Ammecr1l, Xab2, Egr2, Bpifb3, Zmat5, Ptrh1, Diablo, Prkaa2, Mfsd2a, Kcnn4, Thap2, Nudt14, Camk1g, Septin1, Gca, Prpf39, KIAA1462, Dnlz, Sfmbt1, Ferry3, Timm44, Clec4f, Il2rb, Ca5b, Ubr7,
Sephs1, Lcn12, Uncx, Zfp281, Snx5, Fibin, Snrnp35, Lima1, Bysl, Gmpr2, Susd3, Hip1, Wdfy4, C17ORF59, Cnpy4, Per1, Thbs4, Gsc2, Scn11a, Scyl1, Efhd2, Washc3, Tfpt, Spry1, Sfrp4,
Cep55, Pak5, Arl11, Apbb1ip, Pdlim1, Stim1, Hpgds, Dusp26, Dusp9, Wdr83, Dpy30, Rpl7l1, Ifitm5, Gpa33, Mical1, Vma22, KIAA1751, Mrps6, Tmem97, Slc17a5, Yju2, Ifi35, Abhd14b, Slc10a7, Ptpn23,
Zfp830, Rpa2, Alox12, Pcdhgb6, Serp2, Kat14, Ambra1, Adgrf2, Hand1, Rhbdf1, OR5J2, Nras, Syt13, Zfyve16, Wnt9a, Rars2, Klhl20, Ssr4, Fadd, Ppid, Cables1, Jdp2, Bbs7, Prr3, Tmbim4,
N4bp2l1, Samd4b, LOC100129924, Acbd6, Ascl2, Slc9a4, Timm8b, Yipf3, C7ORF25, Osbpl10, Per2, Ppm1b, Ccdc138, Tbc1d8b, Foxn2, Trpt1, Farp1, Cytl1, Dab2ip, Atf7, Abl1, Slc30a7, Myo9b, Trpm6, Mphosph6,
Pik3r5, Fos, Mef2b, Ppp1r15b, Slamf6, ZNF790, Casp7, C9ORF40, Gpr21, Eif2b2, Mixl1, Mkln1, Lyar, Wipf1, Jsrp1, Akirin1, Mindy4, Nfyb, Drc4, Tbc1d19, Bbip1, Wnt10a, Spmap2, ZNF648, Cldn9,
Nr4a1

Down-regulated or lower (300):
Apoa2 Trim68 Usp50 Yars1 Palb2 Galm Wbp4 C8ORF37 Tceal7 Lca5l Ebf3 Dpysl3 C2ORF70 Tspan8 Kif12 Cdca5 Serpinf1 Hoxd10 Tmem185b Aamp Cmpk2 Hook3 Fign C10ORF11 Macrod1
Abhd4 Zfp276 Kcnq1 Slc22a12 Ppp4c Grk2 Mia2 Msto1 Frrs1 Slc35a3 Lonp2 Pwwp3a C15ORF26 Wnt7a Btd Ccno Nans Pkia Lrba Nodal Pknox1 Pbx3 Rbm47 Aldh1l1 Pphln1
Col8a2 Tmem176a Pld5 Rcbtb2 TMEM110-MUSTN1 Slc23a3 Myl12b Slc12a8 Prrx2 Axin1 Vgll1 Bche Cmtm5 Axl Ppy NAT6 Cyb561d2 Tas1r3 Spag1 Adgre5 Rec8 Cd177 Cep63 Scpep1 OR1S1
Slc25a24 FAM127A Exosc3 Rttn Serp1 Decr1 Tnfsf14 Cbx5 Gpr101 Golph3l Mtss1 Pla2g4c Kctd9 Rab39a Wdr86 Zng1 Mgam Reps1 Med31 Elovl3 Pcbd1 Nbas Gngt1 Smtn P2ry10
Nadsyn1 Isoc1 Tmprss6 Cmtm8 Cacna1c P2rx5 Eddm3b Pdcl2 Kyat1 Lhfpl3 Il17rc Ccr6 Capn9 Slc16a4 Zfhx3 Steap3 Tfap2e Nrl Hs6st2 Nek5 Dlk1 Jam2 Orai1 Gp1ba Entpd2
Rnf213 Pnp Slc5a3 Amigo2 ZNF726 Lingo4 Chaf1a Nanos3 Amdhd2 Det1 C1ql2 Zbp1 Sgpp1 Cdkal1 Itih5 Ahcyl2 G3bp1 ZNF658 Pdk4 Stbd1 Htr2c Tmub1 Nfatc1 Ift52 Lrat
C14ORF37 Gli1 Sod3 STRA13 Mtm1 Slc34a1 Plin3 Acy3 Fgfr1 Adh7 Cldn12 Tsr2 Fndc7 Mbd3l1 Get1 Pabpc4 Sema7a Creb3l1 Hdc Heatr6 Mpped2 Slc35f2 Trnt1 Chpt1 Tnip3
Atp2c1 Higd1a Fzd8 Gjb5 Pcdhb2 Tpo Reep4 Rbak Arl14 Enox2 Islr Rnf216 Iqcf1 Cdh23 Relb Nup93 Fbln1 Flt1 Sfr1 Nutf2 Srprb Ankrd22 Zbtb5 Tcf19 Efemp2
Aldh1l2 Rab13 Gpr65 C1galt1 Sdc4 Lrig1 Bcs1l Eras Slc8a3 Art4 Nrip2 Mrpl32 Inhbc Mob3b Ano1 Ctss Slc9a8 Them5 Gnai3 Cd247 Baiap2l1 Slc7a6 Hoxb13 Fut7 Styxl1
Atp5pf Dock8 Slamf7 Vwce Ostc Pla2g4a CLCA4 Rbm27 Pttg1ip Plekhn1 Pah Rasip1 Pcsk6 Golgb1 Dnajb4 Mitf Pgm1 Suv39h2 Chd7 Kcnh2 Ppp2r2b Cmklr2 APOBEC3B Als2cl Tcl1
Psmg2 Stab1 Hacl1 C16ORF52 Fkbp9 Ncapg2 Epyc Bambi Nt5c3 TSSK1B Enkur Ldlr Cela1 Ufsp2 Kcnh8 H1f8 Fxyd4 C6ORF165 Erich1 Impg2 Trim9 Rftn1 Prr5l Nrg4 Plekha8
Camp Kcne4 Abcg2 Apool Zfp182 Ublcp1 Aspn Itih3 TAS2R16 Sparc Nat1 Mfng Fastkd3 Gpx2 Lmod2 Tjp3 Trim31 Txnip Vasp Klhl34 Inpp4b Mageh1 Tcf7l1 Lrrc20 Gpr139
